Organism: Mus musculus
Source: miEAA, GO Annotations indirect mature

microRNAs (4):
mmu-miR-15a-5p, mmu-miR-7b-5p, mmu-miR-297a-5p, mmu-miR-541-5p

microRNA set: cell body membrane (GO:0044298)
